Organism: Mus musculus
Source: MSigDB 2026.2.Mm, BioCarta pathways

Members (9):
- Fas (Fas cell surface death receptor)
- Fasl (Fas ligand)
- Cd3g (CD3 antigen, gamma polypeptide)
- Cd4 (CD4 antigen)
- Cd247 (CD247 antigen)
- Cd3e (CD3 antigen, epsilon polypeptide)
- Cd28 (CD28 antigen)
- Ccr5 (C-C motif chemokine receptor 5)
- Cd3d (CD3 antigen, delta polypeptide)

Gene list: BIOCARTA_TCAPOPTOSIS_PATHWAY
HIV Induced T Cell Apoptosis. HIV infection is associated with immunosuppression caused by a dramatic reduction in the helper T cell population. The loss of helper T cells may be caused by HIV-induced apoptosis of both infected and uninfected helper T cells. HIV uses the CCR5 chemokine receptor as a coreceptor for macrophage cell entry and upregulates fas-ligand on these cells. CD4 on helper T cells is essential for viral cell entry and infection. Cross-linking of CD4 on the T cell surface may be involved in upregulation of Fas and sensitization of T cells to apoptosis induced by the Fas/Fas-ligand interaction.
